GO term: DNA replication preinitiation complex assembly
Species: Homo sapiens
Database: Gene Ontology annotations
Description: The aggregation, arrangement and bonding together of a set of components to form the DNA replication preinitiation complex, a protein-DNA complex that is assembled at DNA replication origins as part of initiation of DNA replication. The complex consists of proteins that initiate the DNA binding, melt the helix and enable helicase activity.
Identifier: GO:0071163
Synonyms: DNA replication preinitiation complex formation; pre-IC complex assembly
Parent terms: is a cell cycle process; is a protein-DNA complex assembly; part of nuclear DNA replication
Child terms with annotated genes: mitotic DNA replication preinitiation complex assembly (1)
Aspect: biological process
Evidence codes: IEA electronic annotation

Genes annotated directly (1):
- CDT1 (chromatin licensing and DNA replication factor 1): involved in, IEA

Further genes annotated to more specific terms (1):
- CDC45 (cell division cycle 45)
